# epithelial cell differentiation (GO:0030855)

Organism: Caenorhabditis elegans
Source: WormEnrichr library Coexpression Predicted GO Biological Process 2018
Set type: genes predicted for the term from their co-expression with genes already linked to it

Genes (200):
syd-2, F11E6.8, C56G2.4, ikb-1, pat-2, C14B9.2, B0198.3, uig-1, egl-19, ptr-4, clec-78, sdn-1, exc-7, unc-115, kin-20, fmi-1, grdn-1, F26A10.2, cwn-2, nhr-3, che-3, gpb-1, dre-1, acy-1, ldb-1,
ddr-1, lin-17, pha-4, syd-1, frm-2, nsy-4, ric-3, ceh-20, tag-343, ebax-1, ptrn-1, sem-4, unc-83, sdpn-1, ajm-1, gap-2, ceh-22, twf-2, frm-3, dpy-10, plx-2, blmp-1, F14B4.1, zoo-1, syg-1,
grh-1, F43B10.1, ceh-6, daf-19, glf-1, F54D1.6, egl-46, soc-2, che-2, magi-1, K02G10.5, dpy-17, rhgf-2, tlp-1, alg-1, ptp-3, tnt-3, cwn-1, apa-2, C05C8.7, twk-31, hlb-1, unc-73, dma-1, apl-1,
let-4, unc-6, C17H11.6, D1005.2, vab-9, mig-6, hlh-30, pmk-3, tln-1, nab-1, tsp-14, lpr-6, mboa-1, bicd-1, sup-12, chw-1, myrf-2, unc-3, pry-1, dpy-14, lgl-1, hbl-1, gsa-1, unc-44, col-76,
toca-1, strm-1, mig-10, set-30, atgp-1, slo-1, zfh-2, dpy-7, dpy-2, F47G4.4, bus-8, dgn-1, acn-1, lrch-1, lit-1, dlg-1, sax-3, mec-8, peb-1, egl-30, unc-70, aat-3, unc-52, jac-1, egl-15,
sec-16A.2, syg-2, mab-31, lin-1, pxn-2, sup-37, pat-4, aqp-2, dep-1, let-653, T04B8.5, eff-1, atf-2, zag-1, let-805, gid-2, egl-44, rho-1, efn-2, cfi-1, rpl-11.2, ZC190.4, snf-1, sfrp-1, rrc-1,
asd-2, myrf-1, B0205.4, deb-1, eps-8, gldi-7, dys-1, unc-53, egl-13, twk-11, ceh-34, jmjd-3.1, kin-29, pdi-2, crb-1, kal-1, madd-2, sqt-3, unc-112, Y67D8C.9, cdh-3, Y105E8B.9, unc-5, rgl-1, klc-2,
aex-3, ccep-290, shn-1, madf-5, unc-82, dsh-1, vab-3, afd-1, acy-3, his-71, dpy-3, pros-1, mks-3, smp-1, mig-15, jph-1, elt-3, ftt-2, ceh-48, ttx-1, kin-2, spc-1, col-121, sma-9, sym-2
